MNX1 (motor neuron and pancreas homeobox 1)
Homo sapiens, ChEA3 tissue library, brain

Content: genes co-expressed with the factor in samples of this tissue

Co-expressed genes (300):
SLC18A3 KIF26A ISL2 FIGNL2 NGFR GRAMD4P8 NEFM AC009336.19 SEMA3C ISL1 SLIT3 P2RX3 SLC5A7 LINGO4 ONECUT2 SUSD2 PLD4 TMEM132E RXRG IFITM10 SNCG SLIT2 FXYD7 HSPB7 SPATA19
NEFHP1 ARHGAP36 RXFP3 CRMP1 NELL1 ECEL1 NXPH4 TUBB3 CHAT RP5-1121H13.1 WI2-2221J1.1 HSPB6 HOXC5 SERBP1P2 NEFH RP11-162I7.2 RPRM AC073325.2 PRAC1 LA16C-349E11.1 STMN2 DCX RP5-884C9.3 LHX3 PDLIM1
RBP1 KCNK3 RP11-368M16.5 MAPRE2 TSPAN8 UTS2 SKAP2 HIF3A LHX4 CALCB TNS1 PRPH SHC2 TSPAN33 HOXB5 AC016700.6 UBE2V1P8 ELAVL2 EFNA2 ADRA1D CHODL EEF1A1P41 RP11-430A19.2 SV2C MAP7D2
FNDC10 SDR16C5 RP11-129H15.1 PCBP4 TMEM233 GPC2 CABP7 WDR86 KCNIP4 PAPPA RET RAB3D RP11-216P16.6 INA CPEB1 AHNAK2 AL355480.3 SCN9A NPPB HOXD3 L1CAM LARP1 APC2 HOXA5 HOXC8
S100A10 SLC2A6 NEFL TAPT1 CALCA HMX1 ONECUT3 TMSB4XP8 HOXC4 CMIP REEP1 ELAVL4 TMEM132A NCAM1 SYT3 HOXC6 IGLON5 TCP11X1 IMPDH1 HOXA1 DRD2 CCDC92 CACNA1H MTRNR2L3 GFRA1
AL354828.2 FCHSD1 AC007679.1 MCAM CAMSAP3 NKX1-1 ZMIZ1 DUSP8 NRG1 ACLY CELSR3 KIAA1210 SLC1A7 CTD-2503O16.1 TCP11X2 HOXA3 VWC2L CPNE6 PHOX2B RP11-217O12.1 MTND4P12 CELF3 PLPPR3 ACHE NYAP2
MANEAL SMPD3 UBA1 NEFMP1 TPD52L1 MRGPRE AP1M1 MLLT3 TAPBPL VAMP1 ISLR2 RP11-486A14.1 SST AL034550.1 DLC1 MYT1 MEIS1 ACTG1P23 TLCD3B MLLT11 SNX10 CDH12 MEGF6 ANKRD52 AC138035.3
BACH2 HS3ST5 TMEFF1 TMEM176B PTPRH IRX1 MEIS3 BUD13P1 CTB-79E8.3 PDGFD PHOSPHO1 RIMBP2 NSG1 AKR1C1 PLPPR1 NREP LY6G6C DPYSL5 FAM89B HS3ST1 HTR3A DUSP4 PBX1 RSPO4 MYD88
AC079807.1 LTBR BASP1 RP11-74B21.1 SCN4B P2RX6 BTNL9 HOXB8 SCML4 MTCO3P28 CDKN2D GMIP TSSK5P NUPR1 UPK3BP1 LIX1 OR13C6P RP11-350D17.3 MSANTD2P1 KIFAP3 SCT ATAD3C VSX2 OTOF LBH
RP11-352E6.2 MT1X NCOA7 ACTBP12 INMT CRTAC1 RP11-111G20.3 ADAMTS7 GPR45 MPP3 MAGEB18 SARM1 SLC29A4 HOXB3 ZSWIM5 RP11-331G2.6 BEX5 RBMS1 ABCA7 GPX3 TBC1D3C KLC1 RASSF5 PCDH7 RP11-1217F2.9
TMEFF2 SNX18 UBE2QL1 HOXB6 AQP2 SEZ6L2 TMEM179 VIPR2 LRRC49 SLC4A3 CNTFR APBB3 TTC39B MTMR6 ONECUT1 LIPT1P1 HOXD4 PLBD2 OR2M1P SLC25A48 RP11-134L4.2 CCDC184 MICAL1 CLSTN2 RP1-199H16.6
FTLP19 RUNX1T1 RPS6KL1 ATP6V0B AC009474.2 PRKACA ANKRD33 PSMA8 NACAD BBLN CYB5R3 RP11-404K5.1 PRKAR2A KDM6B AC008914.1 PRSS3 CTB-88F18.4 DPYSL4 RP11-296C13.1 GDAP1L1 RAI1 GLRA1 UCHL1 GRAMD1A KCNH2
